Organism: Caenorhabditis elegans
Source: Alliance of Genome Resources disease annotations
Evidence codes: IEA electronic annotation

Associated genes (5):
- dkc-1 (Putative H/ACA ribonucleoprotein complex subunit 4): implicated via orthology, IEA based on DKC1 (Hsa), Nop60B (Dme); IEA based on DKC1 (Hsa), Dkc1 (Mmu), Nop60B (Dme)
- garr-1 (putative H/ACA ribonucleoprotein complex subunit 1-like protein): implicated via orthology, IEA based on gar1 (Dre)
- mrt-1 (5' exonuclease Apollo): implicated via orthology, IEA based on DCLRE1B (Hsa)
- nola-3 (Putative H/ACA ribonucleoprotein complex subunit 3): implicated via orthology, IEA based on nop10 (Dre)
- tcab-1 (WD_REPEATS_REGION domain-containing protein): implicated via orthology, IEA based on WRAP53 (Hsa)

Further genes annotated to more specific terms (5):
- parn-1 (3'-5' exoribonuclease parn-1)
- rtel-1 (Regulator of telomere elongation helicase 1 homolog)
- trt-1 (Telomerase reverse transcriptase)
- tyms-1 (Thymidylate synthase)
- Y48A6B.3 (Putative H/ACA ribonucleoprotein complex subunit 2-like protein)

Disease: dyskeratosis congenita
A skin disease characterized by cutaneous pigmentation, premature graying, dystrophy of the nails, leukoplakia of the oral mucosa, continuous lacrimation due to atresia of the lacrimal ducts, often thrombocytopenia, anemia, testicular atrophy in the male carriers and predisposition to cancer.
Identifier: DOID:2729
Parent terms: is a digenic disease; is a Skin Abnormalities; is a Genetic Skin Diseases
Child terms with annotated genes: digenic dyskeratosis congenita (1); Autosomal Dominant Dyskeratosis Congenita (1); Autosomal Recessive Dyskeratosis Congenita (5)
